Organism: Homo sapiens
Source: Probes & Drugs

Targets (4):
- CTSK (cathepsin K): inhibitor; biochemical pActivity 9.7
- CTSL (cathepsin L): biochemical pActivity 6.58; cellular pActivity 5.91
- CTSB (cathepsin B): biochemical pActivity 5.28; cellular pActivity 5.32
- CTSS (cathepsin S): biochemical pActivity 6.75; cellular pActivity 7.02

Compound: L-873724
